Organism: Caenorhabditis elegans
Source: Alliance of Genome Resources disease annotations
Evidence codes: IEA electronic annotation

Associated genes (4):
- ctl-1 (Catalase-2): marker via orthology, IEA based on Cat (Rno)
- ctl-2 (Peroxisomal catalase 1): marker via orthology, IEA based on Cat (Rno)
- ctl-3 (Catalase): marker via orthology, IEA based on Cat (Rno)
- cytb-5.1 (Cytochrome b5): marker via orthology, IEA based on CYB5A (Hsa)

Further genes annotated to more specific terms (5):
gst-10, gst-23, hsp-60, mthf-1, nfki-1

Disease: stomatitis
A mouth disease that is characterized by inflammation of the mouth and lips.
Identifier: DOID:9637
Synonyms: Oral Mucositides; Oral Mucositis; Oromucositides; Oromucositis; Stomatitides
Parent terms: is a mouth disease; is a lip disease
Child terms with annotated genes: Stevens-Johnson syndrome (3); aphthous stomatitis (2)
